COLO-824
Homo sapiens, Harmonizome dataset COSMIC Cell Line Gene CNV Profiles

Set type: cell line
Association: gene-cell line associations by copy number variation of gene across cell lines
Measurement: copy number variation by microarray

High copy number (642):
CCDC28A, ABRACL, LOC645434, NHSL1-AS1, HEBP2, REPS1, ARFGEF3, PBOV1, LOC100507462, NHSL1, MIR3145, HECA, CITED2, TXLNB, NHEG1, OLIG3, IL22RA2, CCDC38, AMDHD1, VAV3-AS1, IFNGR1, IL20RA, PERP, LTA4H, TNFAIP3,
STXBP3, HBS1L, PEX7, SLC35D3, PDE7B, HENMT1, MIR3662, MAP3K5, PRPF38B, BCLAF1, ALDH8A1, MTFR2, HAL, NBPF6, NBPF4, LOC100130476, EEIG2, AHI1-DT, FNDC7, AHI1, MBOAT1, PLIN2, HAUS6, ZNHIT6, MIR4423,
DDAH1, MCOLN3, VAV3, IFI44L, C1orf52, MYB, ADGRL4, IFI44, CCN1, LOC100129138, BCL10, DNAI3, LOC646626, RRAGA, ZNF326, SCARNA8, MIR548AP, LRRC39, GLMN, XKR4, SASS6, BTBD8, GEMIN8P4, NTNG1, MIR548D1,
F3, ODF2L, RBMXL1, GBP6, ABCD3, COL24A1, GBP3, SLC71A1, LPAR3, GBP1, GTF2B, RPS6, PALMD, HS2ST1, CLCA1, CLCA4, CLCA2, DENND4C, AGL, PRL, EPHX4, RTCA, LMO4, ACTG1P4, MIR548AA1,
SYDE2, SOX4, PRMT6, ATP6V1H, LRRC8D, LRRC8C, CLCA3P, RB1CC1, ALKAL1, TRMT13, MCOLN2, FRRS1, SDR16C5, C1orf146, SLC35A3, ID4, AMY2B, RNPC3, GFI1, LRRC8B, ADGRL2, TMEM68, HDGFL1, BRDT, PENK,
TGS1, RPAP2, KYAT3, SH3GLB1, MIR553, SELENOF, LRRC8C-DT, GBP1P1, CHCHD7, NPBWR1, SBF1P1, CDC7, RP1, MRPL15, LYN, SPATA1, COL11A1, GNG5, CTBS, LOC100129620, HFM1, ALG14, PDE7A, MIR760, ABCA4,
LOC729930, RPL5, E2F3, SLC30A7, CNN3, ARMC1, CYP7B1, EVI5, TGFBR3, GCLM, DNAJC5B, VCAM1, LINC00251, LOC729970, TLCD4-RWDD3, UOX, SLC44A3, RPF1, SNX7, DIPK1A, SNORD21, PLPPR5, MIR137, LYPLA1, SNORD54,
GBP5, PKN2, CRH, DNTTIP2, EXTL2, OPRK1, LINC01555, CDC14A, TTLL7, TLCD4, RGS20, GPR88, PLAG1, RPS20, LOC729987, SAMD13, TBX15, RWDD3, DBT, GBP4, SNAPC3, FLJ31662, SOX17, SNORA66, DPH5,
DNASE2B, MOS, TTC39B, TRIM55, WARS2, MIR2682, GBP2, SSX2IP, GBP7, TCEA1, LOC401463, MTFR1, BHLHE22, MIG7, TCF24, VXN, C8orf44, ADHFE1, LINC00293, COPS5, PTTG3P, TMED5, FNBP1L, ZNF644, C8orf44-SGK3,
LOC100131564, CCDC18, SEC22B, YTHDF3, ARFGEF1, SGK3, PPP1R42, BARHL2, PREX2, SNORD87, MTF2, LOC653513, ARHGAP29, MIR124-2, RRS1, CA8, BCAR3, PTBP2, SNHG6, VCPIP1, PDE4DIP, MYBL1, RAB2A, PLPPR4, LOC100129046,
CSPP1, MCMDC2, DR1, LOC286189, CEBPD, MCM4, TTPA, GGH, DPYD-AS1, LOC100287846, NKAIN3, NOTCH2NLA, PRKDC, PPIAL4A, PPIAL4D, NBPF14, C8orf34, HJV, KCNN3, UBE2Q1, SHE, MIR5087, CHRNB2, NBPF9, CLVS1,
TXNIP, ADAR, LOC100130298, RNF115, POLR3C, GJA8, IL6R, ASPH, PEX11B, CRCT1, ANKRD35, NUDT17, GPHRB, PDZK1, LCE5A, CRNN, GJA5, MIR4470, RBM8A, CD160, GNRHR2, ITGA10, LIX1L, PIAS3, LCE1F,
LCE3A, NBPF8, ANKRD34A, LCE3E, ATP8B2, GPHRA, AQP10, FLG, FLG2, HAX1, POLR3GL, S100A10, S100A11, LCE6A, LCE1B, TCHH, FMO5, C2CD4D, SPRR3, SPRR2D, KPRP, SMCP, TDRKH, ACP6, HYDIN2,
TCHHL1, NBPF12, RPTN, LCE1A, LCE1C, LCE4A, BCL9, MIR190B, SNX27, LOC100132111, LOC728989, SPRR1B, MRPL9, CELF3, SPRR1A, NBPF10, LCE2A, KPLCE, UBAP2L, THEM5, THEM4, OAZ3, CHD1L, LINGO4, RIIAD1,
LCE3D, LTAP1, CFAP141, TPM3, LCE2C, IVL, LCE2D, LCE2B, RORC, PRKAB2, CREB3L4, DENND4B, NUP210L, SNAI1, HRNR, TTPAL, SPRR2E, INTS3, SV2A, SPRR4, LINC00624, GATAD2B, HNF4A, LINC01620, NBPF13P,
MIR3646, JTB, SLC27A3, PEDS1, SPATA2, CRTC2, PEDS1-UBE2V1, LELP1, SF3B4, RAB13, LORICRIN, RNF114, H2AC20, SPRR2C, H2BC21, H2AC21, SLC39A1, RPS27, PRR9, OTUD7B, UBE2V1, MTMR11, SPRR2G, SPRR2F, SPRR2B,
BOLA1, S100A2, S100A8, CHTOP, S100A5, S100A14, S100A6, ILF2, PKIG, NPR1, S100A7P3, S100A4, S100A7, S100A9, S100A16, CEBPB, S100A3, SNAPIN, S100A13, SPRR2A, PGLYRP4, S100A12, S100A1, SNORA58, S100A7A,
SERINC3, PGLYRP3, C1orf54, APH1A, CGN, TUFT1, CA14, PLEKHO1, VPS45, MIR645, ANP32E, MIR554, TNFAIP8L2-SCNM1, TIPE2, SELENBP1, RFX5, SCNM1, MRPS21, RIPOR3, LYSMD1, PRPF3, PSMD4, TMOD4, CDC42SE1, PI4KB,
VPS72, ZNF687, POGZ, PSMB4, SETDB1, GABPB2, PTPN1, C1orf56, MLLT11, CERS2, PIP5K1A, SEMA6C, MINDY1, ANXA9, PRUNE1, BNIPL, RPRD2, ARNT, ECM1, CTSS, ENSA, CTSK, FALEC, TARS2, HORMAD1,
GOLPH3L, MCL1, ADAMTSL4, MIR4257, KHDRBS3, ECT2L, DLEU2L, PGM1, ROR1, CTH, SLC25A24, ITGB3BP, EFCAB7, NEGR1-IT1, NEGR1, FPGT-TNNI3K, FPGT, LRRIQ3, TYW3, TNNI3K, CRYZ, PTGER3, MIR186, MAP7, ZRANB2,
ZRANB2-AS1, SRSF11, LRRC40, RABGGTB, LHX8, ST6GALNAC3, SNORD45A, ASB17, ACADM, SNORD45B, ZRANB2-DT, SLC44A5, PIN1P1, SNORD45C, ANKRD13C-DT, LRRC7, MSH4, ANKRD13C, NEXN, GIPC2, PTGFR, DNAJB4, MGC27382, SAXO1, FUBP1,
SERPINB7, MIGA1, AMY1A, AMY2A, SNORD27, SLC24A2, SH3GL2, MIR3152, ADAMTSL1, LOC100507651, TNFRSF11A, BPNT2, PHLPP1, ACER2, PCMTD1, PIGK, ZZZ3, ST6GALNAC5, USP33, RELCH, LINC00588, AK5, LOC286177, LOC100996669, RNF152,
ST18, ZCCHC2, PIGN, LINC03041, PSIP1, KDM4C, PXDNL, SERPINB5, SERPINB3, SERPINB4, BCL2, VPS4B, PRKACB, LOC389705, SERPINB12, SERPINB13, SERPINB11, FREM1, MIR137HG, KDSR, CER1, BNC2, CNTLN, DMRT3, SMARCA2,
DMRT2, GLIS3, GLIS3-AS1, VLDLR, KCNV2, PUM3, CCDC171, CDKAL1, GLDC, INSL6, JAK2, MIR101-2, CPA6, PTPRD, KANK1, RFX3, DOCK8-AS1, DMRT1, NFIB, ZNG1A, LINC00583, FOXD4, INSL4, IL33, AK3,
CDC37L1, SPATA6L, PLPP6, TPD52L3, UHRF2, RLN1, ZDHHC21, RLN2, DPYD, SLC1A1, RCL1, CLXN, NSMAF, TOX, FAM110B, SDCBP, UBE2V2, DOCK8, LURAP1L, CD274, PDCD1LG2, NBPF15, UBXN2B, CYP7A1, TYRP1,
MPDZ, MIR4665, PLGRKT, SNTG1, RANBP6, TDRD10, PPDPFL, CHD7, ERMP1, BRD10, MLANA, SNAI2, LCE1E, LCE1D, SNORA51, MIR1204, PVT1

Low copy number (13):
- GBX2 (gastrulation brain homeobox 2)
- ASB18 (ankyrin repeat and SOCS box containing 18)
- DRC11 (dynein regulatory complex subunit 11)
- EPB41L2 (erythrocyte membrane protein band 4.1 like 2)
- AGAP1 (ArfGAP with GTPase domain, ankyrin repeat and PH domain 1)
- PPP2R2A (protein phosphatase 2 regulatory subunit Balpha)
- APBA2 (amyloid beta precursor protein binding family A member 2)
- MGAT5 (alpha-1,6-mannosylglycoprotein 6-beta-N-acetylglucosaminyltransferase)
- MGC16025
- JARID2 (jumonji and AT-rich interaction domain containing 2)
- MIR2467 (microRNA 2467)
- MIR4269 (microRNA 4269)
- HDAC4 (histone deacetylase 4)
